Organism: Homo sapiens
Source: Enrichr library Azimuth Cell Types 2021
Set type: marker genes of a cell type
Resource: https://azimuth.hubmapconsortium.org/

Genes (10):
NKG7, TRGC2, CD3D, LYAR, CST7, GZMA, KLRB1, TRDC, GZMK, KLRG1

Gene set: Other T Cell CL0002419
